negative regulation of phagocytosis, engulfment
Mus musculus, Gene Ontology annotations

Any process that stops, prevents, or reduces the frequency, rate or extent of the internalization of bacteria, immune complexes and other particulate matter or of an apoptotic cell by phagocytosis.

Identifier: GO:0060101
Parent terms: is a negative regulation of phagocytosis; is a regulation of phagocytosis, engulfment; is a negative regulation of membrane invagination
Regulates: negatively regulates phagocytosis, engulfment
Aspect: biological process
Evidence codes: IDA direct assay; IMP mutant phenotype; ISO sequence orthology

Genes annotated directly (2):
- Cd300a (CD300A molecule): involved in, ISO
- Siglece (sialic acid binding Ig-like lectin E): acts upstream of or within, IDA (occurs in microglial cell) PMID:24227736; IMP (negatively regulates phagocytosis, engulfment) PMID:24227736
